Relations of Homo sapiens TSGA10 in MSigDB transcription factor motif sets, through Pathway Commons

TSGA10 has its expression controlled by ATP12A; CEBPA; CUX1; EGR3; FOXO4; GFI1; LEF1; NKX2-1; NR3C1; NRF1; RFX1; RUNX2; SP1; VSX1; ZEB1.